VD7
Caenorhabditis elegans, Alliance of Genome Resources curated wild-type expression

Ventral cord motor neuron, innervates ventral body muscles, probably reciprocal inhibitor

Identifier: WBbt:0004598
Parent terms: is a ventral cord neuron; is a VD neuron

Genes expressed here (35):
- alr-1 (Homeobox ARX homolog alr-1): (L4 larva Ce, in situ reporter) PMID:32814896
- ced-10 (Ras-related protein ced-10): (Nematoda Life Stage, in situ reporter) PMID:11714673
- ceh-100 (Homeobox domain-containing protein): (L4 larva Ce, expression assay) PMID:32814896
- ceh-13 (Homeobox protein ceh-13): (L4 larva Ce, in situ reporter) PMID:32814896
- ceh-18 (Homeobox protein ceh-18;POU domain protein): (L4 larva Ce, in situ reporter) PMID:32814896
- ceh-20 (Homeobox protein ceh-20): (L4 larva Ce, expression assay) PMID:32814896
- ceh-21 (Homeobox protein ceh-21): (L4 larva Ce, in situ reporter) PMID:32814896
- ceh-30 (Homeobox protein ceh-30): (L4 larva Ce, in situ reporter) PMID:32814896
- ceh-38 (Homeobox protein ceh-38;One cut domain family member): (L4 larva Ce, in situ reporter) PMID:32814896
- ceh-39 (Homeobox protein ceh-39): (L4 larva Ce, in situ reporter) PMID:32814896
- ceh-41 (Homeobox domain-containing protein): (L4 larva Ce, in situ reporter) PMID:32814896
- ceh-44 (Homeobox protein cut-like ceh-44): (L4 larva Ce, expression assay) PMID:32814896
- ceh-48 (One cut domain family member): (L4 larva Ce, in situ reporter) PMID:32814896
- ceh-58 (Homeobox domain-containing protein): (L4 larva Ce, expression assay) PMID:32814896
- ceh-74 (Homeobox domain-containing protein): (L4 larva Ce, in situ reporter) PMID:32814896
- ceh-82 (Homeobox domain-containing protein): (L4 larva Ce, in situ reporter) PMID:32814896
- ceh-88 (Homeobox domain-containing protein): (L4 larva Ce, in situ reporter) PMID:32814896
- ceh-89 (Homeodomain-only protein): (L4 larva Ce, expression assay) PMID:32814896
- dop-3 (Dopamine receptor 3): (Nematoda Life Stage, in situ reporter) PMID:33378642
- dve-1 (Homeobox protein dve-1): (L4 larva Ce, in situ reporter) PMID:32814896
- flp-3 (TPLGTMRF-amide): (dauer larva Ce, in situ reporter) PMID:33378642
- ina-1 (Integrin alpha ina-1): (L4 larva Ce, in situ reporter) PMID:31461926
- kin-20 (Casein kinase I isoform delta): (L2 larva Ce, in situ reporter) PMID:31910362; (L1 larva Ce, in situ reporter) PMID:31910362
- lin-39 (Homeobox protein lin-39): (Nematoda Life Stage, expression assay) PMID:31902393; (Nematoda Life Stage, in situ reporter) PMID:35226663; 1 more
- lin-41 (Protein lin-41): (Nematoda Life Stage, expression assay) PMID:35622497
- mab-5 (Homeobox protein mab-5): (Nematoda Life Stage, in situ reporter) PMID:35226663; (L4 larva Ce, in situ reporter) PMID:32814896
- npr-1 (Neuropeptide receptor npr-1): (Nematoda Life Stage, in situ reporter) PMID:11896167
- nsy-7 (Transcription factor nsy-7): (L4 larva Ce, in situ reporter) PMID:32814896
- unc-25 (Glutamate decarboxylase;Glutamate decarboxylase 1): (Nematoda Life Stage, in situ reporter) PMID:9880574; (Nematoda Life Stage, in situ reporter) PMID:10414952; 2 more
- unc-30 (Homeobox domain-containing protein;Homeobox protein unc-30): (Nematoda Life Stage, expression assay) PMID:31902393; (L4 larva Ce, in situ reporter) PMID:32814896
- unc-46 (Lysosome-associated membrane glycoprotein 5): (Nematoda Life Stage, in situ reporter) PMID:33378642; (Nematoda Life Stage, in situ reporter) PMID:27740909
- unc-47 (Vesicular GABA transporter): (Nematoda Life Stage, in situ reporter) PMID:10414952; (Nematoda Life Stage, in situ reporter) PMID:27740909; 1 more
- unc-55 (Nuclear hormone receptor unc-55): (Nematoda Life Stage, in situ reporter) PMID:23376536
- unc-62 (Homeobox protein unc-62): (L4 larva Ce, in situ reporter) PMID:32814896
- zag-1 (Zinc finger E-box-binding homeobox protein zag-1): (L4 larva Ce, in situ reporter) PMID:32814896
